Nr1h4 (nuclear receptor subfamily 1, group H, member 4) (part 3 of 4)
Mus musculus, UniBind robust binding sites

Method: ChIP-seq peaks with a well-placed motif match, within 1000 bases of a transcription start site; from most of the collection's experiments

Genes with a site, most supported first, continued:
Tedc2, Ccnf, Ndufb10, Mapk8ip3, Ift140, Cramp1, Clcn7, Unkl, Ube2i, Sox8, Cerox1, Stub1, Mcrip2, Mettl26, Pgap6, Axin1, Fam234a, Luc7l, Kifc5b, Zbtb9, Gm50253, Smim29, ENSMUSG00000116884, Rps10, ENSMUSG00000087387,
Gm49804, Gm49801, Zfp523, ENSMUSG00000117171, Srsf3, Gm16196, ENSMUSG00000117007, Tbc1d22b, Tmem217, Tmem217b, Gm28052, Rnf8, ENSMUSG00000098374, ENSMUSG00000117376, Glo1, ENSMUSG00000097305, Zfp871, ENSMUSG00000091968, Hnrnpm, Angptl4, Pbx2, Agpat1, Vars1, Bag6, Prrc2a,
Gm17705, Ddx39b, Tubb5, Nrm, 2310061I04Rik, Gm16279, Mrps18b, Ppp1r10, Mir1894, Trim26, Slc35b2, Slc29a1, Cul9, Gnmt, Pex39, Tbcc, Mrps10, Tomm6, Tomm6os, Tfeb, Plcl2, Zfp119a, Zfp959, Mpnd, Micos13,
Rpl36, Fbxl17, Fer, A930002H24Rik, Pja2, Vapa, ENSMUSG00000117335, Ndufv2, Ptprm, Dlgap1, Smchd1, Spdyaos, Lbh, Dpy30, Yipf4, Crim1, ENSMUSG00000117648, Fez2, Heatr5b, Gpatch11, Haao, Lrpprc, Prkce, Socs5, Gm20939,
Zeb1, ENSMUSG00000063087, ENSMUSG00000103138, Ccny, Colec12, Gata6os, Riok3, Npc1, Ankrd29, Zfp24, Tpgs2, AW554918, Sft2d3, Gypc, Stard4, Srp19, Fam13b, Sil1, Gm50149, Matr3, Sra1, Pcdh1, Ythdc2, Trim36, Fem1c,
Tmed7, Eif1a, Cdo1, Dmxl1, Snx24, Ppic, Prrc1, Isoc1, Chsy3, Slc26a2, Pcyox1l, Onecut2, ENSMUSG00000118017, Malt1, Lman1, Mppe1, Impa2, Tcf4, 4930503L19Rik, Stard6, Mex3c, Lipg, Pias2, Ptgr3, Zfp407,
Cndp1, Ppp6r3, Ndufs8, Acy3, ENSMUSG00000024869, Gm16312, Nudt8, 4833408A19Rik, Gstp1, Pitpnm1, Tbc1d10c, Ppp1ca, Gm50251, Gm50230, Grk2, Kdm2a, Rhod, A930001C03Rik, Brms1, Pacs1, Drap1, AI837181, Malat1, ENSMUSG00000098543, ENSMUSG00000098974,
Gm50198, Rps6ka4, Prdx5, Trmt112, Stip1, Macrod1, ENSMUSG00000118280, Slc3a2, Wdr74, Eml3, Rom1, Mta2, Sdhaf2, Cpsf7, ENSMUSG00000086213, Psat1, Vps13a, ENSMUSG00000046388, ENSMUSG00000053279, 1110059E24Rik, Abhd17b, Tjp2, Pabir1, Dock8, Dmrt1,
Rcl1, Plgrkt, Ermp1, Uhrf2, Minpp1, Gm54639, Fgfbp3, Btaf1, A330032B11Rik, Cep55, ENSMUSG00000069554, Fra10ac1, Plce1, Zfp518a, Mir8092, Tm9sf3, Pi4k2a, Got1, Cutc, Cox15, Dnmbp, Chuk, Bloc1s2, Mrpl43, Twnk,
Sfxn3, Oga, Trim8, Cnnm2, Pdcd11, Atp5mk, Sh3pxd2a, Dusp5, Gm50394, Tcf7l2, Eif3a, Dennd10, Csf2ra, Dclre1c, Phyh, Ccdc3, Usp6nl, ENSMUSG00000118578, Atp5f1c, Kin, Ankrd16, 4930426L09Rik, Pip4k2a, Gm13337, Pdss1,
ENSMUSG00000069136, Arrdc1, Pnpla7, Nelfb, Tprn, Anapc2, Ssna1, Abca2, Sec16a, 0610009E02Rik, Brd3os, Setx, Set, Kyat1, Nup188, Dolk, Ier5l, BC005624, Usp20, Fnbp1, Uck1, Golga2, Swi5, Ptges2, Zbtb34,
Mrrf, Rbm18, Strbp, Dennd1a, Epc2, Kif5c, Cacnb4, Acvr1, Upp2, Tanc1, Fastkd1, Mettl5, ENSMUSG00000085735, Tlk1, Metap1d, Gpr155, ENSMUSG00000087176, Atf2, Ube2e3, Dnajc10, Nup35, Serping1, Slc43a3, Ptprj, ENSMUSG00000082108,
Acp2, ENSMUSG00000086206, Arfgap2, Slc35c1, Ext2, Ttc17, 2810002D19Rik, Ldlrad3, Cat, Abtb2, Lgr4, Slc12a6, ENSMUSG00000096764, Fam98b, Gpr176, Chac1, Ino80, Gm28042, ENSMUSG00000087458, Jmjd7, AV039307, Ttbk2, Slc30a4, Bloc1s6, Bloc1s6os,
Ciao1, Tmem127, Adra2b, Tmem87b, Vps16, Pced1a, Adissp, ENSMUSG00000087405, Pank2, Cds2, Crls1, Gm14104, Jag1, Ism1, ENSMUSG00000085071, Dstn, Xrn2, Cst3, Csnk2a1, Xkr7, Chmp4b, Dynlrb1, Ncoa6, Acss2, Trpc4ap,
Cep250, Spag4, Tgm2, Lbp, Ralgapb, Actr5, Sack1d, Dhx35, Zhx3, Ift52, Pkig, Tomm34, Pigt, Acot8, Zswim3, Ncoa5, Prex1, Stau1, Kcnb1, 1110018N20Rik, ENSMUSG00000085914, Gm20431, Peds1, Ptpn1, Atp9a,
Zfp217, Bmp7, ENSMUSG00000087382, Sycp2, Psma7, Ss18l1, Mrgbp, Ythdf1, Uckl1, Il7, Gm16685, Mrps28, Ralyl, ENSMUSG00000102215, Lrrcc1, Rbis, Hps3, ENSMUSG00000103293, Tnik, Rpl22l1, ENSMUSG00000103827, Phc3, Prkci, Dnajc19, Dcun1d1,
ENSMUSG00000085655, Anxa5, 1810062G17Rik, Mir7009, Trpc3, Cetn4, Bbs12, Gm43439, Spry1, Gm42922, Intu, Hspa4l, Plk4, Jade1, Exosc8, Alg5, Nbea, Pfn2, Selenot, P2ry1, ENSMUSG00000102564, Mme, Miso1, Gmps, Schip1,
1110032F04Rik, Gm17641, Glrb, Tdo2, Rbm46, Fbxw7, Arhgef11, ENSMUSG00000093230, Hdgf, Mettl25b, Isg20l2, Naxe, Slc25a44, Ubqln4, Lamtor2, Rit1, Ash1l, Dap3, Shc1, 4632404H12Rik, Rab13, Rps27, Slc39a1, Dennd4b, Gatad2b,
ENSMUSG00000105350, Ilf2, Snapin, S100a13, S100a1, S100a10, Them4, Pogz, Cers2, ENSMUSG00000093424, Ensa, Rprd2, Mrps21, C920021L13Rik, H4c14, Gm38227, Rnf115, Polr3c, Gphr, Gja5, Bcl9, Tent5c, ENSMUSG00000053957, Trim33, Phtf1,
Phtf1os, Slc16a1, Rhoc, Dennd2d, Wdr47, Clcc1, Henmt1, ENSMUSG00000051638, Ntng1, Rnpc3, Dph5, A930005H10Rik, Extl2, Slc30a7, Neurog2, Fam241a, Ostc, Cyp2u1, ENSMUSG00000097761, Papss1, Aimp1, Tbck, Ube2d3, 4930539J05Rik, Manba,
Slc39a8, Dnajb14, Lamtor3, Gm43689, Stpg2, Col24a1, Ccn1, ENSMUSG00000097183, Syde2, Gm43573, Pigk, Lrriq3, Fpgt, Wls, Ubxn2b, Plekhf2, Virma, Pdp1, 1700123M08Rik, Pip4p2, Ripk2, Parail, Wwp1, Fbxl4, Lyrm2,
Rragd, Cnr1, Akirin2, Smu1, Ubap2, Dcaf12, Kif24, Nudt2, Ccdc107, Rmrp, Arhgef39, Reck, Rnf38, Shb, Tdrd7, Anks6, Aldob, Tmem38b, Rad23b, Ctnnal1, Tmem245, Txn1, Lpar1, Ecpas, E130308A19Rik,
Alad, Pole3, 4933430I17Rik, C630043F03Rik, Psip1, Ccdc171, Rps6, Patj, Dock7, Ror1, Ak4, Gm12718, Zyg11a, Tut4, Osbpl9, Eps15, Rnf11, Efcab14, Lrrc41, Uqcrh, Prdx1, Dmap1, Med8, Szt2, Elovl1,
Zfp691, Ybx1, Gm37817, Scmh1, Exo5, Cap1, Mycl, Heyl, Pabpc4, Macf1, ENSMUSG00000054304, Meaf6, Gm12932, Thrap3, Ago3, Smim12, Ak2, Hdac1, Txlna, Pum1, Trnau1ap, Snora73b, Sesn2, Gm12981, Eya3,
Ppp1r8, Ahdc1, Nudc, Stmn1, ENSMUSG00000092812, Ldlrap1, Tmem50a, ENSMUSG00000066178, Usp48, ENSMUSG00000078519, Ddost, Pink1, ENSMUSG00000098364, Mul1, Rnf186, Micos10, Capzb, Necap2, Szrd1, Tmem82, Dnajc16, Tnfrsf1b, ENSMUSG00000082195, Gm13245, ENSMUSG00000094849,
ENSMUSG00000095054, ENSMUSG00000082248, Mfn2, Fbxo6, Ubiad1, Mtor, Casz1, Pgd, Rbp7, Tmem201, Eno1, Rere, Klhl21, Gm9768, Zbtb48, Acot7, Rpl22, Ttc34, Pank4, Ssu72, Atad3a, Atad3aos, Dvl1, Ints11, Cptp,
Acap3, Pusl1, Sdf4, B3galt6, 9430015G10Rik, AW011738, Plekhn1, Noc2l, Fzd1, Cldn12, Dbf4, Slc25a40, Rsbn1l, A630072M18Rik, Ptpn12, Fam185a, Ccdc146, Kmt2e, 5031425E22Rik, Slc4a2, Galnt11, ENSMUSG00000054116, Khk, Gtf3c2, Nrbp1,
Gm9970, Fndc4, Ppp1cb, Gm43312, Pisd, Prr14l, Uvssa, Tmem129, Tacc3, Nelfa, Mxd4, Sh3bp2, Sorcs2, Bloc1s4, Gm43701, Fbxl5, Gm43182, Lap3, Lcorl, ENSMUSG00000105459, Sepsecs, Sel1l3, Rbpj, Rell1, Smim14,
Gm43552, ENSMUSG00000107195, N4bp2, ENSMUSG00000106978, Guf1, ENSMUSG00000107291, Atp10d, Tec, Dcun1d4, Usp46, Pdgfra, Clock, Gm7467, Cep135, Cracd, ENSMUSG00000103529, Aasdh, Uba6, Rufy3, Mob1b, Cox18, Rassf6, Thap6, Rchy1, G3bp2,
Cnot6l, Mrpl1, Enoph1, Hnrnpdl, Coq2, Abraxas1, Gm43514, Arhgap24, Ptpn13, Thoc2l, Lrrc8d, Rpl5, Dr1, Pcgf3, Tmem175, Gak, Plcxd1, Ankle2, ENSMUSG00000104970, Fbrsl1, Gm42596, Ulk1, Chek2, Hscb, Gm42161,
Ssh1, Sppl3, Cox6a1, ENSMUSG00000107288, Rab35, 1110006O24Rik, Suds3, ENSMUSG00000085708, Tbx3os1, Sdsl, Drc10, Tpcn1, Tmem116, Erp29, Atp2a2, Rnf34, Orai1, ENSMUSG00000106555, Tmem120b, Ogfod2, ENSMUSG00000085433, Gm37415, Bri3bp, Stx2, Sumf2,
Nupr2, Kctd7, Abhd11, Gm43372, Abhd11os, Baz1b, Rasa4, Ap1s1, Ap4m1, Mcm7, Zfp157, Sun1, Zfand2a, Foxk1, Rac1, Smurf1, Cdk8, Usp12, Pomp, Hsph1, Pon2, Pdk4, C1galt1, Coxfa4, Tmem168,
Samtor, Tes, Gm15473, Tspan12, Gm30270, Ndufa5, Asb15, ENSMUSG00000043340, Gm42547, Zfp800, Snd1, Hilpda, Tnpo3, Smkr-ps, Klf14, Gm37728, ENSMUSG00000060411, Nup205, Stmp1, Mtpn, Trim24, Tbxas1, Hipk2, Parp12, 4930599N23Rik,
Kdm7a, Gm49041, Braf, Dennd11, Ephb6, Gm44284, Cul1, ENSMUSG00000052241, Zfp786, Zfp783, ENSMUSG00000092928, Pals2, Cbx3, Gars1, Kbtbd2, ENSMUSG00000108080, Lancl2, Ccser1, ENSMUSG00000097924, Smarcad1, Kdm3a, ENSMUSG00000108371, Rnf181, Vamp5, Retsat,
Elmod3, Suclg1, Pole4, Tet3, Gm44127, Snrpg, Tia1, C87436, 1600020E01Rik, Pcbp1, Mxd1, Gm44005, Plxna1, Uroc1, Gm45901, ENSMUSG00000045095, Kbtbd8, ENSMUSG00000085413, Tmf1, Mitf, Shq1, Crbn, Edem1, Mtmr14, Gm43912,
Mkrn2, Rpl32, Snora7a, Csgalnact2, Wnk1, Iqsec3, Foxj2, Gm26826, Necap1, Lpcat3, Phb2, Emg1, Chd4, Mir7045, Tigar, ENSMUSG00000056771, 2310001H17Rik, Gm47861, Lockd, Strap, Mgst1, Plekha5, Gys2, C2cd5, Rassf8,
ENSMUSG00000085658, Tm7sf3, Ppfibp1, Amn1, Resf1, Cnot3, Gm36371, Zfp606, Zscan18, ENSMUSG00000109594, Ube2m, Bicra, Kptn, Bbc3, Calm3, Ppp5c, Gemin7, Relb, Clptm1, Pvr, ENSMUSG00000090075, Zfp428, Rps19, B9d2, Fbxo27,
Sirt2, Nfkbib, Actn4, Spint2, Dpf1, Zfp568, Tbcb, Polr2i, Syne4, Pdcd2l, Lsm14a, ENSMUSG00000108732, Kctd15, Pdcd5, Plekhf1, Zfp619, Gm44573, Zfp715, 1700028J19Rik, 2410002F23Rik, Gm28496, Myh14, Izumo2, Med25, Rpl13a,
Bax, Sphk2, Rpl18, Zdhhc13, Fancf, Gabrb3, Ube3a, Tjp1, Pcsk6, Gm20684, Mef2a, ENSMUSG00000109342, Synm, Gm45102, Mctp2, Akap13, Abhd2, Idh2, Crtc3, Zfp592, Gm44899, Gm44967, Btbd1, Efl1, Saxo2,
Stard5, Gm16638, Abhd17c, ENSMUSG00000097016, Fah, Ctsc, Tmem135, Gm44995, Fzd4, Eed, E230029C05Rik, Tmem126a, Gm44907, Tmem126b, Thap12, ENSMUSG00000086477, Xrra1, Spcs2, Rnf169, Pold3, Fchsd2, Atg16l2, Gm45548, Pgap2, Nup98,
Cavin3, Gm45667, Taf10, Rpl27a, Snora3, Ipo7, Ampd3, B430319F04Rik, Rnf141, Ctr9, Eif4g2, Parva, Rras2, Psma1, Pde3b, 4933406I18Rik, Cyp2r1, Plekha7, Snord14a, Rps13, Gm44777, Tmc7, Gde1, Knop1, Iqck,
Mettl9, ENSMUSG00000053358, Gga2, Ubfd1, Ears2, Ndufab1, Sh2b1, Gm57854, Tmem219, Maz, Dctpp1, Zfp768, Zfp689, B130055M24Rik, Zfp629, Inpp5f, Fgfr2, Ate1, Gm44647, Acadsb, Ikzf5, Edrf1, Ptpre, Mki67, 9430038I01Rik,
Jakmip3, Gm45613, Echs1, Paox, Mtg1, Rnh1, Mir210, Phrf1, Slc25a22, Rplp2, Mrpl23, Tssc4, Cttn, Gm14376, Fadd, Mcoln1, Timm44, Gm6410, 9530052E02Rik, Tubgcp3, 4931415C17Rik, Proz, Lamp1, Rasa3, Coprs,
Cln8, Gm21769, Vps36, Ank1, Lsm1, Bag4, Zfp703, Got1l1, ENSMUSG00000110322, Ppp2cb, Gtf2e2, ENSMUSG00000049476, Tnks, ENSMUSG00000054247, Ppp1r3b, Gm45469, Prag1, Lonrf1, Slc7a2, Mtnr1a, Vegfc, Spcs3, Galnt7, ENSMUSG00000110289, Mfap3l,
ENSMUSG00000109930, Msmo1, Naf1, Ints10, Atp6v1b2, Slc18a1, Gm25661, Zfp866, Gm20422, Atp13a1, Pbx4, Slc25a42, Fkbp8, Gdf15, Myo9b, Haus8, Dda1, Smim7, ENSMUSG00000110429, Slc10a7, Rbmxl1, Lsm6, Usp38, Samd1, Calr,
ENSMUSG00000087685, Man2b1, Mt2, Gm45774, Cfap20, Csnk2a2, Gm31518, Cmtm4, Ca7, Tradd, Fbxl8, Matcap1, ENSMUSG00000110611, Kctd19, Lrrc36, Atp6v0d1, ENSMUSG00000104168, Gfod2, Pskh1, Dus2, Ddx28, Esrp2, 1810019D21Rik, Cdh1, Tango6,
Vps4a, Gm16208, Wwp2, Psmd7, Phlpp2, Gm17344, Vac14, Cog4, Sf3b3, Ddx19a, 6430548M08Rik, Gse1, Mthfsd, Piezo1, Aprt, Spire2, Def8, 2310022B05Rik, Arv1, Ttc13, Tarbp1, Gm17535, Msantd4, Ccdc82, Pin1,
Keap1, Kri1, ENSMUSG00000110915, Rab3d, Anln, Snx19, ENSMUSG00000111109, Adamts15, Prdm10, 4930517E14Rik, Ets1, Gm8343, Gramd1b, Sc5d, Hinfp, C2cd2l, Tmem25, Gm48702, Ube4a, Gm20612, Sidt2, A830035O19Rik, Bud13, Cadm1, Pih1d2,
Nkapd1, Mir34b, Mir34c, 2010007H06Rik, Pou2af3, Rdx, Npat, Atm, Acat1, Cul5, Gm16124, Dnaja4, Scaper, Gm7435, Snupn, Man2c1, Man2c1os, Cyp1a1, Clk3, Ubl7, Nptn, Hcn4, Hexa, Gm36033, Uchl4,
Rab11a, Clpx, Zfp609, Trip4, Tpm1, Rora, Ice2, Fam81a, Gm10642, Adam10, Cgnl1, Nedd4, Rsl24d1, Arpp19, Gnb5, ENSMUSG00000111348, Mapk6, 4933433G15Rik, Mto1, Gm17324, Gm47430, Senp6, Myo6, Bckdhb, Gm36278,
Gm37374, Morf4l1, Tbc1d2b, Chst2, Paqr9, Rasa2, Zbtb38, Slc25a36, Copb2, ENSMUSG00000051074, Pik3cb, Cep70, Gm38327, Pccb, Topbp1, Uba5, Acad11, Nudt16, Atp2c1, Rad54l2, Dcaf1, Rassf1, Tusc2, Sema3f, Rnf123,
Gm37401, Qrich1, Arih2, Slc25a20, Nckipsd, Ccdc51, Tma7, Nme6, ENSMUSG00000070282, Smarcc1, Scap, Clasp2, Cmtm6, Gorasp1, Ttc21a, Ano10, Zfp445, Tmem42, Gm9856, Gm49323, ENSMUSG00000110834, Wdr45, Gm45208, Porcn, 1810030O07Rik,
Med14, Gm14634, Ddx3x, Elk1, Steep1, Ube2a, Dcaf12l1, Rap2c, Slc6a8, Ssr4, Pola1, Zmym3, Nap1l3, Gm15726, Tcea1, Npbwr1, Rrs1, Cspp1, Gm15603, Prex2, Eya1, Gm38116, 4930444P10Rik, Tmem70, Efhc1,
Gm36949, Zfp451, Bend6, Ptpn18, ENSMUSG00000100280, ENSMUSG00000101223, Lman2l, Actr1b, Vwa3b, ENSMUSG00000103603, Lipt1, Chst10, Npas2, Slc9a2, ENSMUSG00000041878, Uxs1, Ercc5, Tmeff2, Stat1, Ormdl1, Pms1, Gm28778, Hecw2, Pgap1, Rftn2,
ENSMUSG00000087022, Kctd18, Orc2, Gm15834, Ndufb3, Hycc2, Casp8, Tmem237, ENSMUSG00000097573, Als2, Fzd7, Zdbf2, ENSMUSG00000087561, ENSMUSG00000092705, Adam23, Plekhm3, Unc80, Rpe, Kansl1l, Cps1, Ikzf2, Bard1, ENSMUSG00000100319, ENSMUSG00000099707, ENSMUSG00000093843,
Rufy4, Dnajb2, Dnpep, Sgpp2, ENSMUSG00000099561, Fam124b, Irs1, ENSMUSG00000065055, Agfg1, ENSMUSG00000093782, Dner, Mir5126, Itm2c, Psmd1, Armc9, Nppc, Atg16l1, Usp40, Ugt1a1, Gm29336, Arl4c, Asb18, Cops8, Lrrfip1, Ramp1,
Twist2, Gm29100, Ankmy1, Capn10, Farp2, Dtymk, Relch, Pign, Gm37779, Bcl2, Kdsr, Tsn, Clasp1, Rnu4atac, ENSMUSG00000107722, ENSMUSG00000101179, Insig2, Gm37174, Ccdc93, Ddx18, Tmem163, Ccnt2, 2900009J06Rik, Rab3gap1, Zranb3,
Mcm6, Dars1, Thsd7b, Dyrk3, Ikbke, Srgap2, Fam72a, Slc41a1, Slc60a1, F730311O21Rik, Rbbp5, 6030442K20Rik, Pik3c2b, Gm19461, Sox13, Cyb5r1, Klhl12, Gm37935, Ube2t, Timm17a, Ipo9, Nav1, ENSMUSG00000054412, Lad1, Gm26781,
ENSMUSG00000097113, ENSMUSG00000097448, Nr5a2, 4930596I21Rik, Cdc73, ENSMUSG00000090323, Niban1, Colgalt2, Gm28792, Nmnat2, Gm28286, Gm9530, Xpr1, Cep350, ENSMUSG00000102833, Tdrd5, ENSMUSG00000103705, Mrps14, ENSMUSG00000102852, Mettl13, Adcy10, Mpzl1, ENSMUSG00000091393, Fam78b, Gm16701,
Gm6345, ENSMUSG00000098965, Apoa2, Ppox, Ufc1, F11r, Rgs7, Gm26801, Drc8, Kif26b, Stum, Acbd3, Gm38293, Degs1l, Enah, Degs1, Susd4, Bpnt1, Lyplal1, Spata17, Gpatch2, Gm38064, Ptpn14, Prox1, Prox1os,
Vash2, D730003I15Rik, Pacc1, Nek2, Gm38037, Gm10516, Gm37055, Irf6, Plxna2, Gm32250, Plekhg1, Fbxo5, Katna1, Ust, Grm1, Epm2a, Gm7525, B230208H11Rik, Stx11, Plagl1, ENSMUSG00000098635, Adat2, Pex3, Hivep2, Adgrg6,
ENSMUSG00000111888, Heca, Abracl, Slc35d3, Pex7, ENSMUSG00000111447, Hbs1l, Slc2a12, Rps12, Gm23130, ENSMUSG00000093282, ENSMUSG00000112597, Epb41l2, Echdc1, ENSMUSG00000110830, Trmt11, Hint3, Gm47935, Tspyl1, Tspyl4, Lama4, Mfsd4b2, Mfsd4b3-ps, Cdk19, ENSMUSG00000038491,
Smpd2, Ppil6, Armc2, 1700016J18Rik, Foxo3, Gm47857, Hace1, Nus1, Slc35f1, Mcm9, Ccdc138, ENSMUSG00000055958, Pla2g12b, Mcu, ENSMUSG00000071280, Dnajb12, Adamts14, Tysnd1, Macroh2a2, Col13a1, Ddx21, Gm47257, Ddx50, Slc25a16, Hnrnph3,
Pbld2, Ctnna3, Arid5b, Ccdc6, ENSMUSG00000112566, Gnaz, Bcr, Adora2a, Smarcb1, Pfkl, Cstb, Hacl2, Shc2, Gm47163, Cdc34, Gm25794, Ptbp1, E130317F20Rik, Sbno2, Fam174c, Gamt, Rps15, ENSMUSG00000089228, Onecut3, Timm13,
Gadd45b, Zbtb7a, Gipc3, Fzr1, Ncln, Tle2, Gm15917, Sirt6, ENSMUSG00000112110, Gm4924, Uqcc6, 1700028I16Rik, Chst11, Aldh1l2, Appl2, Ckap4, ENSMUSG00000111884, ENSMUSG00000112418, Pwp1, Rtcb, Gm19989, Gm16270, Gm16280, Pah, Dram1,
Sycp3, Arl1, Gm4925, Gas2l3, Actr6, Anks1b, Gm31592, Lta4h, Hal, Snrpf, 4933408J17Rik, Usp44, Fgd6, Vezt, Gm49628, Cep83, Cep83os, Mrpl42, Gm47725, Eea1, Dusp6, Cep290, Tmtc3, Lrriq1, Ccdc59,
Mettl25, Lin7a, Csrp2, Nap1l1, Tmem19, Lgr5, Kcnmb4, Kcnmb4os2, Rab3ip, ENSMUSG00000112627, D630029K05Rik, Cct2, Cpsf6, Cpm, Mdm2, Tmbim4, Llph, Gm15910, Wif1, Tbc1d30, Tbk1, Avpr1a, Usp15, ENSMUSG00000099088, Gm4129,
Lrig3, Atp23, Nab2, ENSMUSG00000040195, Rdh19, Gm52965, Stat2, Cs, Rnf41, Rpl41, Gm47540, Rab5b, Mmp19, Ormdl2, Sarnp, Or6c8b, ENSMUSG00000082658, Selenom, Smtn, Morc2a, Tug1, Osbp2, Mtfp1, Rnf215, Sf3a1,
Ccdc157, Mtmr3, Nf2, Rasl10a, Gm22471, Mrps24, Dbnl, Pold2, Gck, Gm11967, Camk2b, Ddx56, Tmed4, ENSMUSG00000086839, Purb, Gm24313, ENSMUSG00000065686, Tns3, Upp1, Vwc2, Zpbp, Grb10, Vstm2a, Gm12052, Commd1,
Commd1b, Cct4, Fam161a, ENSMUSG00000085665, Xpo1, Bcl11a, Fancl, Ccdc85a, Prorsd1, ENSMUSG00000085165, Gm8098, Gpr75, Gm12106, Bod1, ENSMUSG00000085772, Rhbdf1, Mpg, Nprl3, Ranbp17, Spdl1, Wwc1, Ebf1, Gm37695, Sox30, Med7,
Rack1, Gm25296, Ifi47, ENSMUSG00000082116, Cnot6, Rasgef1c, Rufy1, Zfp2, Or1x2, Xtbd1, Ppp2ca, ENSMUSG00000093006, Tcf7, Uqcrq, P4ha2, ENSMUSG00000036045, Gm2a, Glra1, Mfap3, Fam114a2, Larp1, Zfp39, ENSMUSG00000086063, Or2w25, Nt5m,
Gm12265, Drg2, Dhrs7b, Tmem11, Natd1, Slc47a2, Slc47a1, Mapk7, B9d1, ENSMUSG00000060808, Pigl, Trim16, Elac2, Shisa6, Mfsd6l, Pfas, Borcs6, ENSMUSG00000072809, Snord118, Gm12306, 9130213A22Rik, Gucy2e, Kcnab3, Cyb5d1, Naa38,
Senp3, Tnfsf13os, Tnfsfm13, Tnfsf12, Zbtb4, 2810408A11Rik, Neurl4, Cldn7, Acadvl, Slc16a11, Bcl6b, Med11, Pld2, ENSMUSG00000072768, Slc25a11, Rnf167, Rabep1, Slc13a5, ENSMUSG00000086951, Xaf1, Smtnl2, Haspin, Tax1bp3, Emc6, Slc43a2,
Doc2b, Liat1, ENSMUSG00000080701, Timm22, Gosr1, ENSMUSG00000087398, Taok1, Supt6, Sdf2, Pigs, Sebox, Ift20, Tnfaip1, Nlk, Ccnq, Lgals9, Wsb1, ENSMUSG00000084969, Rhbdl3, Cct6b, Zfp830, Nle1, Pex12, Ccl5, Acaca,
Myo19, Pigw, Rpl13-ps1, Bcas3, Rnft1, Ska2, Trim37, Gm11491, ENSMUSG00000096205, ENSMUSG00000098925, ENSMUSG00000105115, Hsf5, Dynll2, Msi2, C030037D09Rik, Elobl, Coil, Trim25, Gm22534, Cox11, Stxbp4, Spag9, Ankrd40cl, Cacna1g, Rsad1,
Xylt2, Gm11542, Slc35b1, Gm29477, Spop, Phospho1, 4833417C18Rik, Calcoco2, Cbx1, Tbkbp1, Mrpl45, Srcin1, ENSMUSG00000085586, ENSMUSG00000093004, Lasp1, Rpl19, Cdk12, Ppp1r1b, Msl1, Krt10, Krtap1-5, Gm11561, Krt13, Atp6v0a1, Psmc3ip,
Ramp2, Wnk4, Aarsd1, LOC666331, Arl4d, Lsm12, G6pc3, Grn, Fzd2, Gfap, C1ql1, Hexim1, Map3k14, ENSMUSG00000078635, Plekhm1, Nsf, Mapt, Cdc27, Myl4, Dcaf7, Taco1, ENSMUSG00000085255, Ddx42, Ccdc47, Bptf,
Nol11, Axin2, Rgs9, Wipi1, ENSMUSG00000087259, Cog1, Mtnap1, Rpl38, Gprc5c, Fads6, Nt5c, Sumo2, Mif4gd, Slc25a19, Tmem94, Llgl2, Erln, Unk, Acox1, Ten1, Ubald2, ENSMUSG00000056032, Mgat5b, Gm11733, Tmc6,
Syngr2, Gm20708, Socs3, Rbfox3, ENSMUSG00000085548, Card14, Baiap2, Gm11767, Gm47846, Faap100, P4hb, Gps1, Rfng, Cybc1, Rab40b, Mir7236, Metrnl, Dnmt3a, Dnajc27, Atad2b, Ldah, ENSMUSG00000112694, 5033421B08Rik, Laptm4a, Platr19,
Ddx1, ENSMUSG00000113188, Gm35725, Gm4929, Ntsr2, Nol10, ENSMUSG00000114024, ENSMUSG00000112994, Gm48636, Adam17, Gm49586, Id2, Rnf144a, Mir6538, Adi1, Trappc12, Alkal2, Sh3yl1, Acp1, Cbll1, Slc26a4, Polr1f, Twist1, Hdac9, Gm25438,
Scin, Dock4, Zfp277, ENSMUSG00000112795, Stxbp6, Scfd1, Coch, Nubpl, Gm47431, Gm6218, Snx6, Nkx2-1, Slc25a21, Ttc6, Gm22973, Pnn, Gm527, Fancm, Gm47870, Dnaaf2, Klhdc1, Tomm20l, Timm9, 2700049A03Rik, Gpr135,
Jkamp, Dhrs7l, Gm48653, Snapc1, Wdr89, Syne2, ENSMUSG00000046580, Mthfd1, Gm47525, Akap5, Zbtb1, Zbtb25, Plekhg3, Mir5135, Sptb, Fut8, ENSMUSG00000112150, Pals1, Plek2, ENSMUSG00000112708, Gm17195, Vti1b, ENSMUSG00000112545, Exd2, S2bpcox16,
Synj2bp, Gm17191, ENSMUSG00000091947, Pcnx1, Rgs6, Rbm25, Papln, Acot3, Gm40474, Acot5, Pnma1, Ptgr2, Zfp410, Gm47484, Isca2, Npc2, Nek9, Angel1, Cipc, Tmed8, Samd15, Ptpn21, Eml5, Foxn3, Gm26839,
Efcab11, Tdp1, Calm1, Gpr68, Ccdc88c, Lyset, Moap1, Gm20604, Otub2, Serpina10, Dicer1, Syne3, Atg2b, Gskip, Papola, 4933406K04Rik, Ccdc85c, Cyp46a1, Slc25a29, Wars1, Wdr25, Ppp2r5c, Gm19605, Traf3, Atp5mj,
Siva1, ENSMUSG00000103898, Btbd6, ENSMUSG00000103290, Vipr2, Cdca7l, Pitrm1, Wdr37, Gm48374, Gm47323, Actn2, Heatr1, Edaradd, Hecw1, Yae1d1, Gm48778, Pou6f2, Stard3nl, Gm42683, Zkscan3, ENSMUSG00000082396, Or2b2, Zfp322a, H2bc6, ENSMUSG00000080741,
H3c3, H2bc3, H2ac5-ps, ENSMUSG00000106595, Scgn, Carmil1, Gm23340, Nrsn1, Exoc2, ENSMUSG00000056257, Serpinb9, Nqo2, Slc22a23, Fam217a, Rpp40, Gm48746, ENSMUSG00000114732, Ssr1, Riok1, Cage1, Snrnp48, Eef1e1, Slc35b3, ENSMUSG00000096932, Gm5195,
ENSMUSG00000114491, Gm47061, ENSMUSG00000114247, Gm32184, Sirt5, Dtnbp1, Mylip, Kif13a, Dek, ENSMUSG00000114681, Ptpdc1, Phf2, ENSMUSG00000086889, Bicd2, Ippk, Cenpp, Nol8, Fbxw17, Shc3, Secisbp2, ENSMUSG00000113399, Syk, Auh, Sptlc1, Drd1,
Thoc3, Tspan17, Uimc1, Fgfr4, Rab24, Prr7, B4galt7, B230219D22Rik, Pcbd2, Smad5, ENSMUSG00000098328, ENSMUSG00000098614, ENSMUSG00000098732, Klhl3, Qng1, Golm1, Tut7, ENSMUSG00000114354, ENSMUSG00000080668, Cdk20, ENSMUSG00000113696, Gm26639, Zfp87, Gm26965, Zfp273,
Gm37122, Ube2ql1, Med10, Gm26018, Ice1, 8030423J24Rik, Gm47838, Slc6a3, Tppp, Gm15912, Pdcd6, Gpr150, Slf1, 2210408I21Rik, Polr3g, Mblac2, Gm8447, Cox7c, Gm22778, Zcchc9, Fam151b, Zfyve16, Mtx3, Scamp1, ENSMUSG00000114056,
Wdr41, Sv2c, ENSMUSG00000100475, ENSMUSG00000113379, Gfm2, Nsa2, Gm37425, Gm4815, Mccc2, Serf1, ENSMUSG00000097022, Smn1, Marveld2, Rad17, ENSMUSG00000052293, ENSMUSG00000078941, Cenph, Ccnb1, Cwc27, Srek1ip1, Rgs7bp, ENSMUSG00000114422, Depdc1b, ENSMUSG00000090358, Plk2,
Setd9-ps, Gm15287, Gm2897, ENSMUSG00000091563, ENSMUSG00000072723, Gm26661, Fhitos, Fhit, ENSMUSG00000089785, ENSMUSG00000114853, Thoc7, Psmd6, Lrrc3b, B230110C06Rik, Ube2e1, Nid2, Dnajc9, Mrps16, Anxa7, Ndst2, Camk2g, Gm30108, Kcnma1, ENSMUSG00000104183, Anxa11,
4933413J09Rik, Dennd6a, Arhgef3, Dcp1a, Prkcd, Itih4, Itih1, Stab1, Bap1, Phf7, Dnah1, Gm49217, ENSMUSG00000089241, Hacl1, Btd, Gm49387, Frmpd2, Gdf10, ENSMUSG00000115431, ENSMUSG00000098696, Tspan14, ENSMUSG00000090389, Gm49080, Txndc16, Gpr137c,
Styx, Fermt2, Gm15222, Cdkn3, Cnih1, Gm48933, Atg14, Slc35f4, Or6s1, Ear6, Arhgef40, Tox4, Rab2b, Haus4, Rnf212b, Emc9, Rnf31, Psme2, Gmpr2, Nedd8, Ltb4r2, Ift88, Il17d, Zdhhc20, Mtmr6,
Amer2, Ebpl, ENSMUSG00000102151, ENSMUSG00000114260, Fdft1, Mtmr9, ENSMUSG00000087652, Mir124a-1hg, Hmbox1, Ccdc25, Ptk2b, Gm9130, Kctd9, Cdca2, Ppp3cc, Dmtn, Rcbtb2, Zc3h13, Gpalpp1, Nufip1, Serp2, Akap11, Dgkh, Rgcc, Cnmd,
Gm49197, Commd6, Lmo7, ENSMUSG00000053821, Slain1, ENSMUSG00000093192, 4930432J09Rik, Slitrk5, Mir18, Mir19a, Mir20a, Mir17, Mir92-1, Mir19b-1, Mir17hg, Abcc4, Gm49035, Tm9sf2, ENSMUSG00000085615, Zic2, 2610035F20Rik, Oxct1, ENSMUSG00000087221, Ttc33, ENSMUSG00000087532
